Organism: Caenorhabditis elegans
Source: WormEnrichr library Coexpression Predicted GO Molecular Function 2018
Set type: genes predicted for the term from their co-expression with genes already linked to it

Genes (148):
- alkb-8 (Fe2OG dioxygenase domain-containing protein)
- ama-1 (DNA-directed RNA polymerase II subunit RPB1)
- ani-1 (Anillin-like protein 1)
- apc-1 (Anaphase-promoting complex subunit 1)
- apc-17 (Anaphase-promoting complex subunit 1)
- arid-1 (AT-rich interactive domain-containing protein arid-1)
- athp-2 (Bromodomain adjacent to zinc finger domain protein 1A)
- atl-1 (Serine/threonine-protein kinase ATR;non-specific serine/threonine protein kinase)
- atm-1 (Serine/threonine-protein kinase ATM)
- bmk-1 (Kinesin-like protein)
- cam-1 (Tyrosine-protein kinase receptor cam-1)
- cbp-1 (Protein cbp-1)
- ceh-44 (Homeobox protein cut-like ceh-44)
- che-3 (Cytoplasmic dynein 2 heavy chain 1)
- clk-2 (Telomere length regulation protein clk-2)
- cls-2 (Protein CLASP-2;TOG domain-containing protein)
- cmtr-1 (Cap-specific mRNA (nucleoside-2'-O-)-methyltransferase 1)
- cpsf-1 (Cleavage/polyadenylation specificity factor A subunit C-terminal domain-containing protein;putative cleavage and polyadenylation specificity factor subunit 1)
- cua-1 (P-type Cu(+) transporter)
- cyk-3 (Ubiquitin carboxyl-terminal hydrolase cyk-3)
- daf-15 (Raptor N-terminal CASPase-like domain-containing protein)
- daf-2 (Insulin-like receptor subunit beta;Protein kinase domain-containing protein;receptor protein-tyrosine kinase)
- dcap-2 (m7GpppN-mRNA hydrolase dcap-2)
- dcr-1 (Death-promoting deoxyribonuclease)
- depd-5 (DEP domain-containing protein)
- dhc-1 (Dynein heavy chain, cytoplasmic)
- dhhc-8 (Palmitoyltransferase)
- dna-2 (DNA replication ATP-dependent helicase/nuclease DNA2)
- dog-1 (Helicase ATP-binding domain-containing protein)
- eel-1 (HECT-type E3 ubiquitin transferase)
- egl-27 (Egg-laying defective protein 27;GATA-type domain-containing protein)
- egl-45 (Eukaryotic translation initiation factor 3 subunit A)
- emb-4 (AAA_12 domain-containing protein;DNA2/NAM7 helicase-like C-terminal domain-containing protein;Intron-binding protein aquarius)
- F23H11.2 (TATA box-binding protein-associated factor RNA polymerase I subunit B)
- F46F11.1 (Inositol hexakisphosphate and diphosphoinositol-pentakisphosphate kinase)
- gcn-2 (Eukaryotic translation initiation factor 2-alpha kinase gcn-2)
- glo-2 (Biogenesis of lysosome-related organelles complex 1 subunit 6;Biogenesis of lysosome-related organelles complex 1 subunit 7)
- glp-1 (glp-1/Notch intracellular domain)
- gop-1 (Protein CLEC16A homolog)
- helq-1 (Helicase POLQ-like)
- hex-3 (beta-N-acetylhexosaminidase)
- hgap-2 (Ral GTPase-activating protein subunit alpha/beta N-terminal domain-containing protein;Rap-GAP domain-containing protein)
- him-1 (Structural maintenance of chromosomes protein 1)
- hira-1 (Protein HIRA;Protein HIRA-like C-terminal domain-containing protein)
- hmp-2 (Armadillo/beta-catenin-like repeat protein;Beta-catenin-like protein hmp-2)
- hpo-11 (Protein kinase domain-containing protein)
- icp-1 (Inner centromere protein ARK-binding domain-containing protein)
- jmjd-1.2 (JmjC domain-containing protein;Lysine-specific demethylase 7 homolog)
- K12D12.5 (RNase H domain-containing protein)
- kin-4 (non-specific serine/threonine protein kinase)
- klp-18 (Kinesin motor domain-containing protein)
- klp-19 (Kinesin-like protein klp-19)
- lat-1 (Latrophilin-like protein 1)
- let-363 (Target of rapamycin homolog)
- let-526 (ARID domain-containing protein)
- let-716 (rRNA biogenesis protein RRP5)
- lex-1 (Tat-binding homolog 7)
- magi-1 (Guanylate kinase;Membrane-associated guanylate kinase, WW and PDZ domain-containing protein 2;PDZ domain-containing protein)
- mel-11 (cGMP-dependent protein kinase interacting domain-containing protein)
- mep-1 (MOG interacting and ectopic P-granules protein 1)
- met-2 (Histone-lysine N-methyltransferase met-2)
- msh-5 (MutS protein homolog 5)
- msh-6 (DNA mismatch repair protein)
- mtk-1 (Protein kinase domain-containing protein)
- mtm-1 (Phosphatidylinositol-3,5-bisphosphate 3-phosphatase mtm-1)
- mtm-6 (Phosphatidylinositol-3,5-bisphosphate 3-phosphatase MTMR6;phosphatidylinositol-3,5-bisphosphate 3-phosphatase)
- mut-7 (Exonuclease mut-7)
- nfi-1 (Nuclear factor I family protein)
- nhl-2 (B box-type domain-containing protein)
- nmy-2 (Myosin-11)
- npp-10 (Nuclear pore complex protein Nup98)
- npp-14 (Nuclear pore complex protein 14)
- nrps-1 (Fatty acid synthase)
- nte-1 (Patatin-like phospholipase domain-containing protein ZK370.4)
- ocrl-1 (Rho-GAP domain-containing protein)
- osm-3 (Osmotic avoidance abnormal protein 3)
- par-3 (PDZ domain-containing protein;Partitioning defective protein 3)
- par-4 (Serine/threonine-protein kinase par-4)
- parg-1 (Poly(ADP-ribose) glycohydrolase 1;poly(ADP-ribose) glycohydrolase)
- pezo-1 (Piezo-type mechanosensitive ion channel component 1)
- phf-10 (PHD finger protein 10;PHD-type domain-containing protein)
- phka-1 (Phosphorylase b kinase regulatory subunit;putative phosphorylase b kinase regulatory subunit alpha)
- phkb-1 (Phosphorylase b kinase regulatory subunit)
- pifk-1A (1-phosphatidylinositol 4-kinase;PhosphoInositide Four Kinase (PI-4 Kinase))
- pik-1 (Pelle-like serine/threonine-protein kinase pik-1)
- plx-1 (Sema domain-containing protein)
- pmr-1 (Calcium-transporting ATPase)
- pold-1 (DNA polymerase delta catalytic subunit)
- pole-1 (DNA polymerase epsilon catalytic subunit)
- polq-1 (DNA polymerase theta)
- prp-8 (Pre-mRNA-splicing factor 8 homolog)
- psme-4 (Proteasome activator complex subunit 4)
- ptp-3 (Tyrosine-protein phosphatase Lar-like;protein-tyrosine-phosphatase)
- R06F6.8 (Guanine nucleotide exchange factor subunit R06F6.8)
- rbr-2 (Lysine-specific demethylase rbr-2)
- rde-1 (Piwi domain-containing protein)
- rga-4 (Rho-GAP domain-containing protein)
- rgr-1 (Mediator of RNA polymerase II transcription subunit 14)
- rin-1 (Protein kinase domain-containing protein;Protein sprint;Rab-GAP TBC domain-containing protein;SH2 domain-containing protein;TLDc domain-containing protein;VPS9 domain-containing protein)
- rpm-1 (E3 ubiquitin-protein ligase rpm-1)
- rrf-3 (RNA-directed RNA polymerase)
- rtel-1 (Regulator of telomere elongation helicase 1 homolog)
- scc-1 (Sister chromatid cohesion protein 1)
- scc-3 (Cohesin subunit scc-3)
- sdc-3 (Zinc finger protein sdc-3)
- sep-1 (Separin homolog sep-1)
- set-16 (PHD-type domain-containing protein)
- sftb-1 (Splicing factor 3B subunit 1 domain-containing protein)
- sin-3 (Paired amphipathic helix protein sin-3)
- sinh-1 (Stress-activated map kinase-interacting protein 1 homolog)
- smg-1 (Serine/threonine-protein kinase smg-1)
- smgl-2 (ATP-dependent RNA helicase DHX34)
- snrp-200 (U5 small nuclear ribonucleoprotein 200 kDa helicase)
- srgp-1 (Rho-GAP domain-containing protein)
- ssl-1 (Helicase ssl-1)
- T04C9.1 (Rho GTPase-activating protein 26;SH3 domain-containing protein)
- T16G12.6 (Exportin-T)
- taf-1 (Bromo domain-containing protein;Transcription initiation factor TFIID subunit 1)
- taf-2 (Transcription initiation factor TFIID subunit 2)
- taf-6.2 (TAF6 C-terminal HEAT repeat domain-containing protein)
- tat-3 (Phospholipid-transporting ATPase)
- tbc-8 (Rab GTPase-activating protein tbc-8)
- tbc-9 (Rab-GAP TBC domain-containing protein)
- tbck-1 (TBC domain-containing protein kinase-like protein)
- tcer-1 (Transcription elongation regulator 1;WW domain-containing protein)
- thoc-2 (THO complex subunit 2)
- tim-1 (Protein timeless homolog)
- tlk-1 (Protein kinase domain-containing protein;Serine/threonine-protein kinase tousled-like 1)
- toe-1 (HEAT repeat-containing protein 1 homolog)
- trr-1 (Transcription-associated protein 1)
- ubr-1 (E3 ubiquitin-protein ligase ubr-1)
- ubr-4 (UBR-type domain-containing protein)
- unc-16 (JNK-interacting protein)
- unc-71 (Disintegrin and metalloproteinase domain-containing protein unc-71)
- unc-73 (CRAL-TRIO domain-containing protein;DH domain-containing protein;Rho guanine nucleotide exchange factor 26;Triple functional domain protein)
- vab-1 (Ephrin receptor 1)
- vps-15 (non-specific serine/threonine protein kinase)
- vps-51 (Vacuolar protein sorting-associated protein 51 homolog)
- wnk-1 (Serine/threonine-protein kinase WNK)
- wrn-1 (ATP-dependent helicase wrn-1)
- xpd-1 (General transcription and DNA repair factor IIH helicase subunit XPD)
- Y92H12BM.1 (WW domain-containing protein)
- ythc-2 (putative ATP-dependent RNA helicase spindle-E)
- zfp-1 (Zinc finger protein zfp-1)
- zfr-1 (DZF domain-containing protein)
- znfx-1 (NFX1-type zinc finger-containing protein 1 homolog)
- zyg-8 (Serine/threonine-protein kinase zyg-8)
- zyg-9 (Zygote defective protein 9)

Gene set: tubulin binding (GO:0015631)
